Organism: Mus musculus
Source: Mouse Genome Informatics, Mammalian Phenotype annotations of single-gene genotypes

Genes whose perturbation gives this phenotype (1):
- Gk (glycerol kinase): Gk<tm1Wjc>/Y PMID:9302256

Phenotype: increased urine glycerol level
an increased amount of glycerol in the urine compared to the normal state
Identifier: MP:0030780
Synonyms: glyceroluria; increased urinary glycerol; increased urinary glycerol concentration
Parent terms: is a increased glycerol level; is a abnormal urine glycerol level
